Organism: Homo sapiens
Source: miEAA, GO Annotations indirect mature

microRNAs (105):
hsa-miR-6797-5p, hsa-miR-6130, hsa-miR-6895-3p, hsa-miR-1272, hsa-miR-432-5p, hsa-miR-3689b-3p, hsa-miR-6779-5p, hsa-miR-383-3p, hsa-miR-30c-1-3p, hsa-miR-371b-5p, hsa-miR-484, hsa-miR-4772-5p, hsa-miR-2467-3p, hsa-miR-3155b, hsa-miR-6129, hsa-miR-3180-5p, hsa-miR-4530, hsa-miR-4510, hsa-miR-372-5p, hsa-miR-4525, hsa-miR-6883-5p, hsa-miR-30b-3p, hsa-miR-4640-5p, hsa-miR-5588-3p, hsa-miR-6508-3p,
hsa-miR-4252, hsa-miR-370-3p, hsa-miR-10a-5p, hsa-miR-548c-3p, hsa-miR-4430, hsa-miR-7106-5p, hsa-miR-6785-5p, hsa-miR-544a, hsa-miR-342-3p, hsa-miR-4728-5p, hsa-miR-2114-5p, hsa-miR-149-3p, hsa-miR-4695-5p, hsa-miR-455-3p, hsa-miR-6513-5p, hsa-miR-6818-3p, hsa-miR-6840-3p, hsa-miR-650, hsa-miR-3652, hsa-miR-6799-5p, hsa-miR-6788-5p, hsa-miR-6511a-5p, hsa-miR-6893-3p, hsa-miR-6127, hsa-miR-4645-5p,
hsa-miR-412-3p, hsa-miR-3160-5p, hsa-miR-3155a, hsa-miR-4779, hsa-miR-665, hsa-miR-6740-5p, hsa-miR-4284, hsa-miR-1249-5p, hsa-miR-3622b-5p, hsa-miR-1910-3p, hsa-miR-6499-3p, hsa-miR-1827, hsa-miR-1228-3p, hsa-miR-3689c, hsa-miR-346, hsa-miR-4726-5p, hsa-miR-6849-3p, hsa-miR-4755-3p, hsa-miR-6773-5p, hsa-miR-4786-5p, hsa-miR-3612, hsa-miR-3913-5p, hsa-miR-4537, hsa-miR-7977, hsa-miR-6516-5p,
hsa-miR-6732-3p, hsa-miR-373-5p, hsa-miR-6086, hsa-miR-6133, hsa-miR-1227-3p, hsa-miR-5699-3p, hsa-miR-5010-5p, hsa-miR-24-3p, hsa-miR-4421, hsa-miR-4257, hsa-miR-593-3p, hsa-miR-616-5p, hsa-miR-6090, hsa-miR-3135b, hsa-miR-339-5p, hsa-miR-6724-5p, hsa-miR-450a-1-3p, hsa-miR-887-5p, hsa-miR-548s, hsa-miR-3122, hsa-miR-30c-2-3p, hsa-miR-1273h-5p, hsa-miR-3926, hsa-miR-10b-5p, hsa-miR-3689a-3p,
hsa-miR-4781-5p, hsa-miR-4684-5p, hsa-miR-4673, hsa-miR-377-5p, hsa-miR-6780a-5p

microRNA set: alpha-beta T cell activation (GO:0046631)
